Organism: Homo sapiens
Source: Harmonizome dataset GeneSigDB Published Gene Signatures
Set type: PubMedID
Association: gene-PubMedID associations by PubMedID of publication reporting gene signature
Measurement: association by data aggregation

Genes (93):
RNF130, HTATIP2, TPT1, TP53, RTN4, NUP62, XRCC4, HSPE1, ITM2B, PLEKHF1, DGCR6, CSE1L, PSMC5, PTENP1, FIS1, MARCKSL1, DNM1L, BIRC3, HDAC3, GPR65, HDAC1, CD40, TNFRSF14, RRAGC, SON,
RHOA, STAMBP, TNFSF13, BARD1, FAF1, ACIN1, CLN3, SMARCD2, ANXA5, DEDD2, BCL6, TIA1, ARF6, DGCR6L, BUB1B, STK3, PTEN, NDUFS1, PDCD10, RNF34, P2RX1, TNFRSF21, FASTKD3, BIK, RAD21,
TNFSF12, CUL1, CYCS, FBXO11, CASP2, FOXO3, GPX1, CUL3, DNAJB6, BIRC5, TCTN3, CYFIP2, B3GNT4, API5, DONSON, BID, SOCS3, UBE4B, PIK3R2, ARHGEF6, MSH6, ZC3HC1, NIT1, PRODH, DIABLO,
FLACC1, SETX, UTP11, RNF7, PRKAA1, DNAJA3, CASP8, TPD52L1, BAD, RYBP, TSC22D3, DEDD, EIF2AK2, SLAMF7, BAG4, FASTKD2, RASA1, SERINC3

Gene set: 20215539-SuppTable2a
Study: PMID:20215539
Link: http://genesigdb.org/genesigdb/signaturedetail.jsp?signatureId=20215539-SuppTable2a
